# germ cell development variant

Organism: Caenorhabditis elegans
Source: WormBase phenotype annotations
Further genes annotated only to more specific terms: 1071

Variations in the progression of the immature germ cell over time, from its formation from precursors to the mature structure (gamete) compared to control.

Genes whose perturbation gives this phenotype (178):
- ada-2: (RNAi) WBPaper00036244
- air-2: (RNAi) WBPaper00036019
- alg-1: (RNAi) WBPaper00004772
- ani-1: (RNAi) WBPaper00061728
- ark-1: (RNAi) WBPaper00006232
- asb-1 (ATP synthase F(0) complex subunit B1, mitochondrial): (allele) WBPaper00028999
- atfs-1 (Stress activated transcription factor atfs-1): (allele) WBPaper00045829
- B0280.17: (RNAi) WBPaper00036019
- B0412.6: (RNAi) WBPaper00036019
- B0412.7: (RNAi) WBPaper00036019
- baf-1: (RNAi) WBPaper00036019
- bar-1: (RNAi) WBPaper00036019
- bud-31 (Protein BUD31 homolog): (RNAi) WBPaper00036244
- C43H6.4: (RNAi) WBPaper00036019
- cacn-1 (Splicing factor Cactin): (RNAi) WBPaper00036244; (RNAi) WBPaper00049410
- cct-1: (RNAi) WBPaper00036019
- cct-3: (RNAi) WBPaper00036019
- cdc-25.2: (RNAi) WBPaper00036019
- cdc-5L: (RNAi) WBPaper00036244
- cdk-1: (RNAi) WBPaper00036019
- cfim-2: (RNAi) WBPaper00036244
- cir-1: (RNAi) WBPaper00036278
- cnx-1: (allele) WBPaper00026928
- cpar-1: (RNAi) WBPaper00036019
- cpb-1: (RNAi) WBPaper00026857
- cpb-3: (allele) WBPaper00027619
- cpsf-1: (RNAi) WBPaper00036019
- cpsf-4: (RNAi) WBPaper00036019
- cus-2: (RNAi) WBPaper00036244
- cyl-1: (RNAi) WBPaper00036019
- cyn-15: (RNAi) WBPaper00036244
- cyn-4 (Peptidyl-prolyl cis-trans isomerase 4): (RNAi) WBPaper00036244
- D1046.6: (RNAi) WBPaper00036244
- dcr-1: (allele) WBPaper00004870; (allele) WBPaper00035199
- ddx-15: (RNAi) WBPaper00036244
- dsc-4: (RNAi) WBPaper00006232
- dxbp-1: (RNAi) WBPaper00036244
- dyn-1: (RNAi) WBPaper00005664
- ect-2: (RNAi) WBPaper00061728
- ego-1: (allele) WBPaper00004137
- eif-4A3: (RNAi) WBPaper00036244
- elac-2: (RNAi) WBPaper00036019
- eri-1: (allele) WBPaper00035199
- eri-3: (allele) WBPaper00035199
- exos-4.1: (RNAi) WBPaper00036019
- F10E9.4: (RNAi) WBPaper00036019
- F10E9.5: (RNAi) WBPaper00036019
- F20D6.11: (RNAi) WBPaper00036019
- F35G12.15: (allele) WBPaper00028999
- F37C12.14: (RNAi) WBPaper00036244
- F54D1.6: (RNAi) WBPaper00036019
- fbf-1 (Fem-3 mRNA-binding factor 1): (RNAi) WBPaper00002949
- fbf-2: (RNAi) WBPaper00002949
- fli-1: (allele) WB:WBVar00249410
- fos-1: (RNAi) WBPaper00036019
- ggtb-1: (RNAi) WBPaper00036019
- gld-3: (RNAi) WBPaper00024407; (RNAi) WBPaper00024263
- gld-4: (RNAi) WBPaper00033153
- glp-1: (allele) WBPaper00031962
- glp-4: (allele) WBPaper00031962; (allele) WB:WBVar00094609; (allele) WB:WBVar00604217
- gls-1 (Germline survival defective-1): (RNAi) WBPaper00033153
- gon-1: (allele) WB:WBVar00143863
- gsp-1: (RNAi) WBPaper00041212
- gut-2: (RNAi) WBPaper00036244
- his-24: (RNAi) WBPaper00004630
- hrpu-1: (RNAi) WBPaper00036244
- hsp-3: (RNAi) WBPaper00036019
- hsp-60: (RNAi) WBPaper00036019
- ifg-1: (RNAi) WBPaper00031847
- ima-3: (RNAi) WBPaper00004711
- ints-6: (RNAi) WBPaper00036244
- isy-1: (RNAi) WBPaper00036244
- K01G5.10: (RNAi) WBPaper00036244
- K09C8.2: (RNAi) WBPaper00036019
- K09E4.1: (RNAi) WBPaper00036244; (RNAi) WBPaper00049410
- K12C11.1: (allele) WBPaper00035491
- klf-3: (RNAi) WBPaper00036019
- lam-2: (RNAi) WBPaper00036019
- let-49: (RNAi) WBPaper00004990
- let-502 (Rho-associated protein kinase let-502): (allele) WBPaper00002726
- let-60: (allele) WBPaper00031318
- let-70: (RNAi) WBPaper00024468
- let-858: (RNAi) WBPaper00036244
- lsm-4: (RNAi) WBPaper00036244
- lst-4: (allele) WBPaper00050421; (RNAi) WBPaper00050421
- mcm-3: (RNAi) WBPaper00036019
- mdt-6: (RNAi) WBPaper00004990
- meg-1 (Protein meg-1): (allele) WBPaper00031440; (RNAi) WBPaper00031440
- mir-4932: (allele) WBPaper00032235
- mlt-2: (RNAi) WBPaper00036019
- mog-1: (RNAi) WBPaper00036244
- mog-2: (RNAi) WBPaper00036244
- mog-4: (RNAi) WBPaper00036244
- mog-5: (RNAi) WBPaper00036244
- mog-7: (RNAi) WBPaper00036244
- mrg-1: (RNAi) WBPaper00046299
- mtr-4: (RNAi) WBPaper00036244
- ncbp-2 (Nuclear cap-binding protein subunit 2): (RNAi) WBPaper00036244
- nipi-3 (Protein nipi-3): (RNAi) WBPaper00036019
- nmy-2: (RNAi) WBPaper00061728
- nog-1: (RNAi) WBPaper00036019
- nos-1: (RNAi) WBPaper00003692
- nos-2 (Nanos-type domain-containing protein): (RNAi) WBPaper00003692
- oef-1 (C2H2-type domain-containing protein): (allele) WBPaper00053382
- pam-1: (allele) WBPaper00053382
- pold-2: (RNAi) WBPaper00036019
- pop-1: (RNAi) WBPaper00036019
- prp-17: (RNAi) WBPaper00036244
- prp-18 (Pre-mRNA-splicing factor 18): (RNAi) WBPaper00036244
- prp-21: (RNAi) WBPaper00036244
- prp-31: (RNAi) WBPaper00036244
- prp-39: (RNAi) WBPaper00036244
- prp-4: (RNAi) WBPaper00036244
- prp-9: (RNAi) WBPaper00036244; (RNAi) WBPaper00036019
- rab-18: (RNAi) WBPaper00036244
- rack-1: (RNAi) WBPaper00036019
- rbm-22: (RNAi) WBPaper00036244
- rbm-34: (RNAi) WBPaper00036244
- rbmx-2 (RRM domain-containing protein): (RNAi) WBPaper00036244
- repo-1: (RNAi) WBPaper00036244
- rha-1: (RNAi) WBPaper00036244
- rho-1: (RNAi) WBPaper00061728
- rnf-113: (RNAi) WBPaper00036244
- rnp-2: (RNAi) WBPaper00036244
- rnp-5: (RNAi) WBPaper00036244
- rnp-6: (RNAi) WBPaper00036244
- rnp-7: (RNAi) WBPaper00036244
- rpa-1: (RNAi) WBPaper00036019
- rpb-6: (RNAi) WBPaper00044530
- rpc-2: (RNAi) WBPaper00036019
- rpn-6.1 (putative 26S proteasome regulatory subunit rpn-6.1): (RNAi) WBPaper00036019
- rpn-7: (RNAi) WBPaper00036019
- rps-28: (RNAi) WBPaper00036019
- rps-29: (RNAi) WBPaper00036019
- sap-49: (RNAi) WBPaper00036244
- sas-5: (RNAi) WBPaper00036019
- ser-3 (G-protein coupled receptors family 1 profile domain-containing protein): (RNAi) WBPaper00036244
- sfa-1: (RNAi) WBPaper00036244
- sftb-1: (RNAi) WBPaper00036244
- sluh-7: (RNAi) WBPaper00036244
- smn-1: (allele) WBPaper00032235
- smo-1: (allele) WBPaper00035491
- smr-1: (RNAi) WBPaper00036244
- sna-2 (Small Nuclear RNA (snRNA) Associated protein): (RNAi) WBPaper00036019
- snr-3 (Sm domain-containing protein;putative small nuclear ribonucleoprotein Sm D1): (RNAi) WBPaper00036244
- snr-4: (RNAi) WBPaper00036244
- snr-6: (RNAi) WBPaper00036244
- snrp-200: (RNAi) WBPaper00036244
- snu-23: (RNAi) WBPaper00036244
- snu-66 (SNU66/SART1 family protein): (RNAi) WBPaper00036244; (RNAi) WBPaper00036019
- sod-1 (Superoxide dismutase): (RNAi) WBPaper00006232
- sor-1: (RNAi) WBPaper00027128
- spp-1: (RNAi) WBPaper00036019
- stip-1: (RNAi) WBPaper00036244
- syf-2: (RNAi) WBPaper00036244
- T07C4.3: (RNAi) WBPaper00036019
- tba-2: (RNAi) WBPaper00036019
- tbb-2: (RNAi) WBPaper00036019
- teg-4: (RNAi) WBPaper00036244
- tin-9.2: (RNAi) WBPaper00036019
- tln-1: (RNAi) WBPaper00006281
- tut-2: (RNAi) WBPaper00035125
- uaf-1: (RNAi) WBPaper00036244; (RNAi) WBPaper00036019
- vbh-1: (RNAi) WBPaper00036244
- vit-3: (RNAi) WBPaper00006232
- vit-4: (RNAi) WBPaper00006232
- vit-5: (RNAi) WBPaper00006232
- W03F8.4: (RNAi) WBPaper00036019
- Y45F10D.7: (RNAi) WBPaper00036019
- Y46G5A.t1: (RNAi) WBPaper00036244
- Y54E10A.10: (RNAi) WBPaper00036019
- Y65B4A.8: (RNAi) WBPaper00036244
- Y92C3B.4: (RNAi) WBPaper00036019
- yars-2: (RNAi) WBPaper00036019
- yju-2: (RNAi) WBPaper00036244
- ZC434.4: (RNAi) WBPaper00036019
- zen-4: (RNAi) WBPaper00036019
- ZK899.2: (RNAi) WBPaper00036019

Identifier: WBPhenotype:0000812
Parent terms: is a gametogenesis variant
Child terms with annotated genes: oogenesis variant (671); no germ line (12); distal germline variant (15); feminization of germline (21); masculinization of germline (53); meiosis variant (748); germline proliferation variant (287)
